# ZNF442 (zinc finger protein 442)

Organism: Homo sapiens
Source: ChEA3 tissue library, heart
Content: genes co-expressed with the factor in samples of this tissue

Co-expressed genes (300):
ADAM20 HLA-L CATSPERB KCNJ13 UHRF2P1 POLR1HASP TPTE2P2 SLC24A4 AC156455.2 RP11-252A24.2 ZFAT SUGT1 BMS1P2 SMG1P6 TAOK1 GANC RP11-18B3.2 CC2D2B ANKRD20A3P RP11-507M3.1 SDHAP1 CSPG4P11 PTPN22 RP5-1021I20.4 EFCAB3
INSL6 UBE2Q2P1 PARGP1 GTF2IP7 AC007040.11 CCDC148 RSU1P3 CCDC200 VDAC1P8 RCL1 RPL23AP32 SHISAL2A UBE2L2 SCIMP TAC4 DISC1 AMZ1 PDXDC2P SNX18P3 ZNF727 KRT18P60 SCN1A RP11-308D16.2 PKD2L2 AC002429.5
FAM186A SUZ12P1 BMS1P17 BEND3P3 ZPR1P1 ZNF550 ZNF267 PRR4 SLC25A51 RRN3P2 HAPSTR1 NFATC3 ZNF518A BMS1P4 LRRC8B CASP8AP2 RP11-381O7.3 ZNF718 RP11-174O3.3 HSD3BP5 RP5-867C24.1 RPL23AP53 BRI3BP NKAPP1 MBL1P
BPIFB1 TPH1 NUDT3 ZNF101P2 BX004987.1 HMGN2P46 RP1-274L7.4 AC006116.20 RP11-815J4.6 ANKRD20A5P CYP4F11 TAS2R12P TRAF3IP3 SUGT1P3 SPECC1L-ADORA2A RP11-177B4.1 ANKRD20A7P BMS1P7 RP11-206L10.8 AC093642.5 OR2C3 BLID YTHDF3 EEF1DP7 BP-2189O9.2
CCDC13 GNRHR RP11-497H16.7 LINC00674 RP11-1280N14.3 FAM153B RP11-646I6.3 RP11-295P9.13 PA2G4P4 AC092835.2 PZP2P RP11-113D6.10 LASP1NB CSPG4P10 LRRC77P GHRL GUCY2C ZNF19 ADAM20P1 JRK ZNF839P1 LLNLF-187D8.1 CTD-2666L21.1 IQANK1 RPL18P10
AF011889.5 ATP6V0D2 ARHGEF38 SCAMP1 CSNK2A3 AC004381.8 HNRNPCP6 FAM135B SLC71A3P AC007283.4 TANGO6 CTD-3088G3.8 ZRANB1 RP13-33H18.1 GPR79P PGCKA1 NYAP2 PRKG1 FUT4 SPAAR CYP4A11 DGCR5 FAM91A1 FER1L5 UBXN8
SPINK7 HSD17B13 RP11-568K15.1 UBE2Q2P2 ZBTB32 UGT2B15 SRARP SMIM8 HMGN2P35 ALG1L2 AC130709.1 ANKRD20A8P FXYD2 IQCH SPINK13 ACTG1P10 ZNF536 RP11-231C14.6 CERS6 CDR1 ITPRID1 MKRN3 MALL RPL23AP18 TRGV3
TPRG1 RHEX RBBP4P1 RP11-466F5.6 RP11-574E24.3 GBP5 PTCHD3P1 MS4A15 IFT38 RP11-848P1.9 RP11-141C7.2 RP11-822E23.6 RPL23AP34 BCORP1 KIF27 SIGLEC11 RNASE7 PRIM2 RP11-100G15.12 LRTM3 CEP164P1 NBEAP1 RP11-184J23.2 ZC3H10 SEC16B
CSNK1G1 FLVCR2 RP11-236F9.2 SLC44A3-AS1 ENPP7P4 RP11-153M7.3 RP11-697N18.3 RP11-27I1.4 OR2A1 UBE2Q2P16 SYNJ2BP-COX16 TPTE2P6 RP11-755J8.1 ALG14 PARG HCAR3 PPP1R2 CTD-2547E10.6 PTPRVP BP-2171C21.2 ANKRD20A2P RSU1P2 SLC16A6 PRSS51 HCG27
Z97634.3 BMS1P22 MRPS31P4 GLUD1P3 RP11-848G14.2 BEND3P1 MISFA RP11-472I20.5 CT62 RP4-777O23.3 CTB-167G5.6 RP11-506K19.1 PGBD4P3 MUC5B RBBP4P2 ABCB1 ANKRD18DP RPL13P6 BCAS1 FAM182B RP11-96L14.7 GJA9 TAT GOLGA8M RP11-506B6.7
LRRD1 RP11-407P15.1 AKR1C8 RP11-403I13.4 RP11-515E23.1 PKD1L3 GUSBP9 PPP1R42 SEPTIN7P6 RPL13AP6 ST7 RP11-226E21.4 ZBTB45P1 KIZ C4BPA ULK4P2 RP11-69H7.2 SEPTIN14P19 OR52H2P KRT18P31 PDZK1P1 RP11-613H2.1 TIRAP CTC-295J13.3 RP11-382B18.5
LAP3 RP11-885B4.2 RP3-454G6.2 ACKR5 INHCAP ZNF154 RP11-368J21.3 PDPK2P SLC35F4 LGALS17A KIAA0040 RP11-353N4.5 AC027682.1 RP11-456J20.1 ZP3RP RP11-346M5.1 H3P4 IL2RA VPS11 RP1-283E3.4 AC009120.3 HNRNPA1P7 CCDC196 BPI RRN3P3
